GPI-anchor transamidase complex
Xenopus tropicalis, Gene Ontology annotations

An enzyme complex which in humans and yeast consists of at least five proteins; for example, the complex contains GAA1, GPI8, PIG-S, PIG-U, and PIG-T in human, and Gaa1p, Gab1p, Gpi8p, Gpi16p, and Gpi17p in yeast. Catalyzes the posttranslational attachment of the carboxy-terminus of a precursor protein to a GPI-anchor.

Identifier: GO:0042765
Synonyms: GPIT complex
Parent terms: is a caspase complex; is a membrane protein complex; is a endoplasmic reticulum protein-containing complex; is a transferase complex; part of endoplasmic reticulum membrane
Aspect: cellular component
Evidence codes: IBA biological aspect of ancestor; IEA electronic annotation

Genes annotated directly: part of, IEA; IBA (5):
gpaa1 pigs pigk pigu pigt
